Organism: Mus musculus
Source: Gene Ontology annotations
Aspect: biological process
Evidence codes: IBA biological aspect of ancestor; IDA direct assay; IEA electronic annotation; IGI genetic interaction; IMP mutant phenotype; ISO sequence orthology; ISS sequence or structural similarity

Genes annotated directly (42):
- Atad5 (ATPase family, AAA domain containing 5): acts upstream of or within, IGI with Rad9a PMID:15983387; IGI with Bcl2 PMID:15983387
- Atm (ataxia telangiectasia mutated): acts upstream of or within, IMP PMID:11040211; IMP (occurs in forebrain) PMID:16777961; IGI with Brca2 PMID:17476307 | involved in, IBA
- Bad (BCL2-associated agonist of cell death): acts upstream of or within, IMP PMID:12431371; IDA PMID:15231831
- Bak1 (BCL2-antagonist/killer 1): acts upstream of or within, IGI with Bax PMID:15901672; IMP PMID:15901672; IGI with Bcl2l11 (occurs in thymocyte; occurs in thymus) PMID:15967824 | involved in, IBA; IEA
- Bax (BCL2-associated X protein): acts upstream of or within, IMP PMID:12952892; IGI with Bak1 PMID:15901672; IGI with Bcl2l11 (occurs in thymocyte; occurs in thymus) PMID:15967824 | involved in, IBA; IEA; ISO
- Bcl2 (B cell leukemia/lymphoma 2): acts upstream of or within, IGI with Atad5 PMID:15983387 | involved in, IBA; IEA
- Bcl2l1 (BCL2-like 1): acts upstream of or within, IMP PMID:14517295 | involved in, IBA; IEA
- Bcl2l11 (BCL2 like 11): acts upstream of or within, IGI with Bak1 (occurs in thymocyte; occurs in thymus) PMID:15967824; IGI with Bax (occurs in thymocyte; occurs in thymus) PMID:15967824; ISO PMID:11546872 | involved in, IBA
- Brca1 (breast cancer 1, early onset): acts upstream of or within, ISO PMID:14654789
- Brca2 (breast cancer 2, early onset): acts upstream of or within, IGI with Atm PMID:17476307
- Casp9 (caspase 9): involved in, ISS; IBA; IEA; ISO
- Chek2 (checkpoint kinase 2): involved in, ISS; IEA; ISO
- Crip1 (cysteine-rich protein 1): involved in, IBA; ISO; ISS PMID:20415737
- Ei24 (etoposide induced 2.4 mRNA): acts upstream of or within, IDA PMID:10594026
- Ercc6 (excision repair cross-complementing rodent repair deficiency, complementation group 6): acts upstream of or within, IMP PMID:11005836
- Fnip2 (folliculin interacting protein 2): involved in, IMP PMID:19137017
- Hic1 (hypermethylated in cancer 1): involved in, IDA PMID:16269335; IEA; ISO
- Hmox1 (heme oxygenase 1): involved in, ISO
- Ier3 (immediate early response 3): acts upstream of or within, IDA PMID:11753682 | involved in, IBA
- Ikbke (inhibitor of kappaB kinase epsilon): involved in, ISS; IEA; ISO
- Mael (maelstrom spermatogenic transposon silencer): acts upstream of or within, IMP PMID:18694567
- Mbd4 (methyl-CpG binding domain protein 4): acts upstream of or within, IMP PMID:14562041
- Mcl1 (myeloid cell leukemia sequence 1): acts upstream of or within, IDA PMID:15901672 | involved in, IBA; IEA
- Mlh1 (mutL homolog 1): acts upstream of or within, IMP PMID:14562041
- Msh2 (mutS homolog 2): acts upstream of or within, IMP (occurs in large intestine crypt of lieberkuhn) PMID:10097137; IMP (occurs in large intestine crypt of lieberkuhn) PMID:14744764
- Msh6 (mutS homolog 6): acts upstream of or within, IMP (occurs in fibroblast) PMID:15324697
- Myc (Myc proto-oncogene, bHLH transcription factor): acts upstream of or within, IDA PMID:14517295; IMP PMID:14517295
- Nfatc4 (nuclear factor of activated T cells, cytoplasmic, calcineurin dependent 4): acts upstream of or within, IGI with Pik3r1 (occurs in fibroblast) PMID:17242187; IMP (occurs in fibroblast) PMID:17242187
- Pik3r1 (phosphoinositide-3-kinase regulatory subunit 1): acts upstream of or within, IGI with Tnf (occurs in fibroblast) PMID:17242187; IMP (occurs in fibroblast) PMID:17242187
- Pmaip1 (phorbol-12-myristate-13-acetate-induced protein 1): acts upstream of or within, IMP PMID:12952892
- Pml (promyelocytic leukemia): acts upstream of or within, IMP PMID:15626733; IMP PMID:9806545 | involved in, IBA; IEA; ISO
- Pnp (purine-nucleoside phosphorylase): acts upstream of or within, IMP PMID:10859343
- Polb (polymerase (DNA directed), beta): acts upstream of or within, IMP PMID:10197627
- Prkdc (protein kinase, DNA activated, catalytic polypeptide): acts upstream of or within, IMP PMID:12604618 | involved in, IBA
- Sirt1 (sirtuin 1): involved in, IDA PMID:16269335
- Sod2 (superoxide dismutase 2, mitochondrial): acts upstream of or within, IMP PMID:15642323
- Tnf (tumor necrosis factor): acts upstream of or within, IDA (occurs in fibroblast) PMID:17242187
- Tnfrsf1a (tumor necrosis factor receptor superfamily, member 1a): acts upstream of or within, IMP (occurs in fibroblast) PMID:17242187
- Tnfrsf1b (tumor necrosis factor receptor superfamily, member 1b): acts upstream of or within, IMP (occurs in fibroblast) PMID:17242187 | involved in, IBA
- Topors (topoisomerase I binding, arginine/serine-rich): involved in, ISS; IEA; ISO
- Uaca (uveal autoantigen with coiled-coil domains and ankyrin repeats): acts upstream of or within, IMP (occurs in fibroblast) PMID:15271982 | involved in, IBA
- Xpa (xeroderma pigmentosum, complementation group A): acts upstream of or within, IMP PMID:11005836

Genes annotated directly: involved in, IEA; ISO (5):
- E2f1 (E2F transcription factor 1)
- Epha2 (Eph receptor A2)
- Htra2 (HtrA serine peptidase 2)
- Moap1 (modulator of apoptosis 1)
- Sfn (stratifin)

Genes annotated directly: involved in, IBA (6):
- Bcl2a1d (B cell leukemia/lymphoma 2 related protein A1d)
- Casp2 (caspase 2)
- Bcl2l10 (Bcl2-like 10)
- Bcl2a1a (B cell leukemia/lymphoma 2 related protein A1a)
- Bok (BCL2-related ovarian killer)
- Bcl2l2 (BCL2-like 2)

Further genes annotated to more specific terms (24):
Aen, Bag6, Bbc3, Bcl3, Cdip1, Cdkn1a, Ddit4, Dyrk2, Ep300, Hipk1, Hipk2, Ifi204, Nupr1, Phlda3, Ppp2r5c, Pycard, Rps27l, Shisa5, Snw1, Tmem109, Trp53, Trp63, Trp73, Usp28

GO term: intrinsic apoptotic signaling pathway in response to DNA damage
The series of molecular signals in which an intracellular signal is conveyed to trigger the apoptotic death of a cell. The pathway is induced by the detection of DNA damage, and ends when the execution phase of apoptosis is triggered.
Identifier: GO:0008630
Parent terms: is a DNA damage response; is a intrinsic apoptotic signaling pathway
Child terms with annotated genes: intrinsic apoptotic signaling pathway in response to DNA damage by p53 class mediator (32)
